GO term: response to luteinizing hormone
Species: Homo sapiens
Database: Gene Ontology annotations
Description: Any process that results in a change in state or activity of a cell or an organism (in terms of movement, secretion, enzyme production, gene expression, etc.) as a result of a luteinizing hormone stimulus.
Identifier: GO:0034699
Synonyms: response to luteinizing hormone stimulus
Parent terms: is a response to gonadotropin; is a response to peptide hormone
Child terms with annotated genes: cellular response to luteinizing hormone stimulus (5)
Aspect: biological process
Evidence codes: IDA direct assay; IEA electronic annotation

Genes annotated directly (2):
- NPR2 (natriuretic peptide receptor 2): involved in, IEA
- TGFBR3 (transforming growth factor beta receptor 3): involved in, IDA PMID:14557487

Further genes annotated to more specific terms (5):
- CCNA2 (cyclin A2)
- EDN1 (endothelin 1)
- EDNRA (endothelin receptor type A)
- LHCGR (luteinizing hormone/choriogonadotropin receptor)
- TOP1 (DNA topoisomerase I)
